PSMB8 (Homo sapiens): relations recorded in MSigDB transcription factor motif sets

PSMB8 has its expression controlled by CREB1; E4F1; IRF1; IRF2; IRF8.